Disease: nuclear type mitochondrial complex I deficiency 18
Species: Homo sapiens
Database: Rat Genome Database disease ontology annotations
Description: A nuclear type mitochondrial complex I deficiency that has material basis in homozygous or compound heterozygous mutation in the NDUFAF3 gene on chromosome 2p21.31.
Identifier: DOID:0112070
Synonyms: MC1DN18
Parent terms: is a autosomal recessive disease; is a nuclear type mitochondrial complex I deficiency
Evidence codes: IAGP association of genotype and phenotype

Genes annotated directly (1):
- NDUFAF3 (NADH:ubiquinone oxidoreductase complex assembly factor 3): IAGP from ClinVar; IAGP from OMIM; IAGP from ClinVar PMID:25741868
